ser
Homo sapiens, Harmonizome dataset GeneRIF Biological Term Annotations

The smooth endoplasmic reticulum (smooth ER or SER) has no ribosomes attached to it. The smooth ER is the recipient of the proteins synthesized in the rough ER. Those proteins to be exported are passed to the Golgi complex, the resident proteins are returned to the rough ER and the lysosomal proteins after phosphorylation of their mannose residues are passed to the lysosomes. Glycosylation of the glycoproteins also continues. The smooth ER is the site of synthesis of lipids, including the phospholipids. The membranes of the smooth ER also contain enzymes that catalyze a series of reactions to detoxify both lipid-soluble drugs and harmful products of metabolism. Large quantities of certain compounds such as phenobarbital cause an increase in the amount of the smooth ER. (Gene Ontology, GO_0005790)

Set type: biological term
Association: gene-biological term associations from literature-supported statements describing functions of genes
Measurement: association by literature curation

Genes (100):
- ACE (angiotensin I converting enzyme)
- ADGRE2 (adhesion G protein-coupled receptor E2)
- ADSS2 (adenylosuccinate synthase 2)
- AGER (advanced glycosylation end-product specific receptor)
- AKR1B10 (aldo-keto reductase family 1 member B10)
- AKT1 (AKT serine/threonine kinase 1)
- APP (amyloid beta precursor protein)
- ATF4 (activating transcription factor 4)
- ATM (ATM serine/threonine kinase)
- ATXN10 (ataxin 10)
- AURKA (aurora kinase A)
- AXIN1 (axin 1)
- CDC25C (cell division cycle 25C)
- CDK2 (cyclin dependent kinase 2)
- CDK9 (cyclin dependent kinase 9)
- CHEK1 (checkpoint kinase 1)
- CHEK2 (checkpoint kinase 2)
- COL1A1 (collagen type I alpha 1 chain)
- CRTC2 (CREB regulated transcription coactivator 2)
- CYP19A1 (cytochrome P450 family 19 subfamily A member 1)
- CYP1B1 (cytochrome P450 family 1 subfamily B member 1)
- CYP2D6 (cytochrome P450 family 2 subfamily D member 6 (gene/pseudogene))
- DCTN1 (dynactin subunit 1)
- EGF (epidermal growth factor)
- EGFR (epidermal growth factor receptor)
- EIF2AK2 (eukaryotic translation initiation factor 2 alpha kinase 2)
- ELAVL1 (ELAV like RNA binding protein 1)
- ELAVL4 (ELAV like RNA binding protein 4)
- EPM2A (EPM2A glucan phosphatase, laforin)
- ERRFI1 (ERBB receptor feedback inhibitor 1)
- EZR (ezrin)
- F7 (coagulation factor VII)
- F9 (coagulation factor IX)
- FLNA (filamin A)
- FOXO3 (forkhead box O3)
- FXYD1 (FXYD domain containing ion transport regulator 1)
- GLUD1 (glutamate dehydrogenase 1)
- GP1BB (glycoprotein Ib platelet subunit beta)
- GSK3B (glycogen synthase kinase 3 beta)
- H3C11 (H3 clustered histone 11)
- H4C16 (H4 histone 16)
- HDAC1 (histone deacetylase 1)
- HDAC2 (histone deacetylase 2)
- HIF1A (hypoxia inducible factor 1 subunit alpha)
- HIPK2 (homeodomain interacting protein kinase 2)
- HIRA (histone cell cycle regulator)
- ICAM1 (intercellular adhesion molecule 1)
- IGF2 (insulin like growth factor 2)
- IGFBP6 (insulin like growth factor binding protein 6)
- IKBKB (inhibitor of nuclear factor kappa B kinase subunit beta)
- IL10 (interleukin 10)
- IL1A (interleukin 1 alpha)
- IL6 (interleukin 6)
- IRS1 (insulin receptor substrate 1)
- KLK6 (kallikrein related peptidase 6)
- LRRK2 (leucine rich repeat kinase 2)
- MAPK7 (mitogen-activated protein kinase 7)
- MAPK8 (mitogen-activated protein kinase 8)
- MC2R (melanocortin 2 receptor)
- MECP2 (methyl-CpG binding protein 2)
- MTOR (mechanistic target of rapamycin kinase)
- MUTYH (mutY DNA glycosylase)
- NQO1 (NAD(P)H quinone dehydrogenase 1)
- OGG1 (8-oxoguanine DNA glycosylase)
- P2RX7 (purinergic receptor P2X 7)
- PAK1 (p21 (RAC1) activated kinase 1)
- PLK1 (polo like kinase 1)
- PLK4 (polo like kinase 4)
- POLR2A (RNA polymerase II subunit A)
- PPARG (peroxisome proliferator activated receptor gamma)
- PPARGC1A (PPARG coactivator 1 alpha)
- PPM1D (protein phosphatase, Mg2+/Mn2+ dependent 1D)
- PPP1R14A (protein phosphatase 1 regulatory inhibitor subunit 14A)
- PRKCD (protein kinase C delta)
- PRKCZ (protein kinase C zeta)
- PTGS2 (prostaglandin-endoperoxide synthase 2)
- PXN (paxillin)
- RHAG (Rh associated glycoprotein)
- SASS6 (SAS-6 centriolar assembly protein)
- SELE (selectin E)
- SERPINC1 (serpin family C member 1)
- SKP2 (S-phase kinase associated protein 2)
- SLC13A2 (solute carrier family 13 member 2)
- SLC9A3 (solute carrier family 9 member A3)
- SMAD2 (SMAD family member 2)
- SSH1 (slingshot protein phosphatase 1)
- SSU72 (SSU72 homolog, RNA polymerase II CTD phosphatase)
- STAT3 (signal transducer and activator of transcription 3)
- SYMPK (symplekin scaffold protein)
- TCERG1 (transcription elongation regulator 1)
- TF (transferrin)
- THBS1 (thrombospondin 1)
- TLR1 (toll like receptor 1)
- TLR6 (toll like receptor 6)
- TP53 (tumor protein p53)
- TRPV4 (transient receptor potential cation channel subfamily V member 4)
- UCMA (upper zone of growth plate and cartilage matrix associated)
- ULK1 (unc-51 like autophagy activating kinase 1)
- VHL (von Hippel-Lindau tumor suppressor)
- VWF (von Willebrand factor)
